Organism: Mus musculus
Source: miEAA, miRWalk GO mature

microRNAs (31):
mmu-let-7b-5p mmu-miR-124-3p mmu-mir-132 mmu-miR-132-3p mmu-miR-136-5p mmu-miR-140-5p mmu-miR-149-5p mmu-miR-15a-5p mmu-miR-17-5p mmu-miR-181a-5p mmu-miR-190a-5p mmu-miR-19b-3p mmu-miR-204-5p mmu-miR-212-3p mmu-miR-24-3p mmu-miR-26a-5p mmu-miR-297a-5p mmu-miR-29b-3p mmu-miR-29c-3p mmu-miR-301b-3p mmu-miR-30e-5p mmu-miR-320-3p mmu-miR-324-3p mmu-miR-340-5p mmu-miR-34b-5p
mmu-miR-362-5p mmu-miR-425-5p mmu-miR-541-5p mmu-miR-758-3p mmu-miR-7b-5p mmu-miR-9-5p

microRNA set: GO0008237 metallopeptidase activity
